Organism: Mus musculus
Source: miEAA, GO Annotations indirect mature

microRNAs (221):
mmu-let-7i-5p, mmu-miR-7042-5p, mmu-miR-669m-5p, mmu-miR-684, mmu-miR-3071-5p, mmu-miR-882, mmu-miR-291a-3p, mmu-miR-5098, mmu-miR-546, mmu-miR-124-3p, mmu-miR-466h-5p, mmu-miR-1188-5p, mmu-miR-294-3p, mmu-miR-717, mmu-miR-337-5p, mmu-miR-7229-3p, mmu-miR-5113, mmu-miR-34b-5p, mmu-miR-290a-5p, mmu-miR-3072-3p, mmu-miR-466c-3p, mmu-let-7b-5p, mmu-miR-466n-5p, mmu-miR-15a-5p, mmu-miR-3572-3p,
mmu-miR-292a-5p, mmu-miR-466n-3p, mmu-miR-9-5p, mmu-miR-541-5p, mmu-let-7e-5p, mmu-miR-466e-3p, mmu-miR-466l-5p, mmu-miR-421-3p, mmu-miR-152-3p, mmu-miR-3082-5p, mmu-let-7g-5p, mmu-miR-297a-5p, mmu-miR-362-5p, mmu-miR-144-3p, mmu-miR-377-3p, mmu-miR-672-3p, mmu-miR-138-5p, mmu-miR-3110-5p, mmu-miR-1195, mmu-miR-759, mmu-miR-466o-3p, mmu-miR-667-3p, mmu-miR-3095-5p, mmu-miR-883a-5p, mmu-miR-19b-3p,
mmu-miR-155-5p, mmu-miR-495-3p, mmu-miR-741-3p, mmu-miR-1958, mmu-miR-129-2-3p, mmu-miR-764-3p, mmu-miR-466m-5p, mmu-miR-674-5p, mmu-miR-148a-3p, mmu-miR-150-5p, mmu-miR-1943-5p, mmu-miR-1906, mmu-miR-1224-5p, mmu-miR-3066-5p, mmu-miR-876-5p, mmu-miR-3094-5p, mmu-miR-1961, mmu-miR-743b-5p, mmu-miR-3106-5p, mmu-let-7d-5p, mmu-miR-466d-5p, mmu-miR-124-5p, mmu-miR-298-5p, mmu-miR-668-3p, mmu-miR-3074-5p,
mmu-miR-3067-5p, mmu-miR-210-3p, mmu-miR-26a-5p, mmu-miR-31-5p, mmu-miR-3065-5p, mmu-miR-133a-3p, mmu-miR-410-3p, mmu-miR-466f, mmu-miR-29a-3p, mmu-miR-1942, mmu-miR-3089-5p, mmu-miR-709, mmu-miR-760-5p, mmu-miR-320-3p, mmu-miR-467g, mmu-miR-22-3p, mmu-miR-151-5p, mmu-miR-466q, mmu-miR-466i-3p, mmu-miR-466d-3p, mmu-let-7f-5p, mmu-miR-425-5p, mmu-let-7a-5p, mmu-miR-1981-5p, mmu-miR-497a-5p,
mmu-miR-362-3p, mmu-miR-297b-3p, mmu-miR-690, mmu-miR-466i-5p, mmu-miR-758-3p, mmu-miR-669b-5p, mmu-miR-466m-3p, mmu-miR-301b-3p, mmu-miR-297c-5p, mmu-miR-34a-5p, mmu-miR-7b-5p, mmu-miR-1955-3p, mmu-miR-1968-5p, mmu-miR-1960, mmu-miR-125b-5p, mmu-miR-329-3p, mmu-miR-195a-5p, mmu-miR-432, mmu-miR-1192, mmu-miR-466l-3p, mmu-miR-30e-5p, mmu-miR-141-3p, mmu-miR-129-5p, mmu-miR-190a-5p, mmu-miR-3473b,
mmu-miR-223-3p, mmu-miR-3473c, mmu-miR-453, mmu-miR-208a-5p, mmu-miR-693-3p, mmu-miR-466b-3p, mmu-miR-494-3p, mmu-miR-342-3p, mmu-miR-16-5p, mmu-miR-126a-5p, mmu-miR-665-3p, mmu-miR-466p-3p, mmu-miR-1894-5p, mmu-miR-98-5p, mmu-miR-5104, mmu-miR-5127, mmu-miR-344f-5p, mmu-miR-203-5p, mmu-miR-10a-5p, mmu-miR-483-5p, mmu-miR-302a-3p, mmu-miR-692, mmu-miR-21a-5p, mmu-miR-143-5p, mmu-miR-5135,
mmu-miR-1843a-5p, mmu-miR-17-5p, mmu-miR-582-5p, mmu-miR-540-5p, mmu-miR-148b-3p, mmu-miR-3093-5p, mmu-miR-129-1-3p, mmu-miR-105, mmu-miR-5125, mmu-miR-466a-3p, mmu-miR-139-5p, mmu-miR-145a-5p, mmu-miR-466j, mmu-miR-295-3p, mmu-miR-1264-3p, mmu-miR-874-3p, mmu-miR-467f, mmu-miR-202-3p, mmu-miR-1907, mmu-miR-149-5p, mmu-miR-503-5p, mmu-miR-466k, mmu-miR-324-3p, mmu-miR-804, mmu-miR-1954,
mmu-miR-1b-5p, mmu-miR-136-5p, mmu-miR-19a-3p, mmu-miR-1927, mmu-miR-181a-5p, mmu-miR-3085-3p, mmu-miR-1194, mmu-miR-302d-3p, mmu-miR-344d-3p, mmu-miR-7a-5p, mmu-miR-669c-3p, mmu-miR-1199-5p, mmu-miR-3103-3p, mmu-miR-10b-5p, mmu-miR-5101, mmu-miR-200a-3p, mmu-miR-344e-3p, mmu-miR-706, mmu-miR-340-5p, mmu-miR-3473a, mmu-miR-434-3p, mmu-miR-466f-3p, mmu-miR-15b-5p, mmu-miR-24-3p, mmu-miR-181b-5p,
mmu-miR-297b-5p, mmu-miR-134-5p, mmu-miR-1933-3p, mmu-miR-877-5p, mmu-miR-680, mmu-miR-3064-5p, mmu-miR-669m-3p, mmu-miR-1971, mmu-miR-3097-3p, mmu-let-7c-5p, mmu-miR-302b-3p, mmu-miR-5110, mmu-miR-339-5p, mmu-miR-3083-5p, mmu-miR-1197-3p, mmu-miR-322-5p, mmu-miR-590-5p, mmu-miR-185-5p, mmu-miR-1896, mmu-miR-3473d, mmu-miR-374c-5p

microRNA set: lamellipodium (GO:0030027)
